Organism: Homo sapiens
Source: Harmonizome dataset HuGE Navigator Gene-Phenotype Associations
Set type: phenotype
Association: gene-phenotype associations by automated GWAS curation
Measurement: genetic association by text-mining

Genes (13):
CD38, FKBP5, OXTR, AVPR1A, COMT, BDNF, OXT, NR3C1, DRD4, NR3C2, DRD2, TSPO, SLC6A4

Gene set: Object Attachment
